Organism: Homo sapiens
Source: Gene Ontology annotations
Aspect: biological process
Evidence codes: IDA direct assay; IMP mutant phenotype

Genes annotated directly (6):
- ARID5A (AT-rich interaction domain 5A): involved in, IMP PMID:32209697
- ELAVL4 (ELAV like RNA binding protein 4): involved in, IDA PMID:18218628
- LARP4B (La ribonucleoprotein 4B): involved in, IMP PMID:26001795
- RBM24 (RNA binding motif protein 24): involved in, IMP PMID:24356969
- TENT4A (terminal nucleotidyltransferase 4A): involved in, IMP PMID:30026317
- TENT4B (terminal nucleotidyltransferase 4B): involved in, IMP PMID:30026317

GO term: positive regulation of 3'-UTR-mediated mRNA stabilization
Any process that activates or increases the frequency, rate or extent of 3'-UTR-mediated mRNA stabilization.
Identifier: GO:1905870
Synonyms: positive regulation of 3'-untranslated region-mediated mRNA stabilization; up regulation of 3'-untranslated region-mediated mRNA stabilization; up regulation of 3'-UTR-mediated mRNA stabilization; up-regulation of 3'-untranslated region-mediated mRNA stabilization; up-regulation of 3'-UTR-mediated mRNA stabilization; upregulation of 3'-untranslated region-mediated mRNA stabilization
Parent terms: is a positive regulation of gene expression; is a regulation of 3'-UTR-mediated mRNA stabilization
Regulates: positively regulates 3'-UTR-mediated mRNA stabilization
